Signature: Viral_Chen07_24genes
Species: Homo sapiens
Database: GeneSigDB
Description: Supplemental Table 1: Core Unique Genes that were significantly and differentially expressed
Tissue: Viral
Study organism: Human
Platform: multiple platforms
Source paper: PMID 17404395, TableS1a1

Genes (19):
- AHR (aryl hydrocarbon receptor)
- ANGPTL4 (angiopoietin like 4)
- ANXA11 (annexin A11)
- ARHGEF11 (Rho guanine nucleotide exchange factor 11)
- ARPC1A (actin related protein 2/3 complex subunit 1A)
- DDX3X (DEAD-box helicase 3 X-linked)
- ERF (ETS2 repressor factor)
- FHIT (fragile histidine triad diadenosine triphosphatase)
- GADD45B (growth arrest and DNA damage inducible beta)
- IFI27 (interferon alpha inducible protein 27)
- JUNB (JunB proto-oncogene, AP-1 transcription factor subunit)
- KLF6 (KLF transcription factor 6)
- MYC (MYC proto-oncogene, bHLH transcription factor)
- PCK1 (phosphoenolpyruvate carboxykinase 1)
- RCAN1 (regulator of calcineurin 1)
- TAF9 (TATA-box binding protein associated factor 9)
- TNFRSF10D (TNF receptor superfamily member 10d)
- TTYH1 (tweety family member 1)
- ZFP36L1 (ZFP36 like 1 zinc finger CCCH-type)
